NONMMUG039782
Mus musculus, miEAA, NPInter mature

microRNAs (13):
mmu-miR-24-3p, mmu-miR-6361, mmu-miR-5124b, mmu-miR-6369, mmu-miR-181d-5p, mmu-miR-338-3p, mmu-miR-6413, mmu-miR-291a-3p, mmu-miR-181c-5p, mmu-miR-6410, mmu-miR-497a-5p, mmu-miR-342-3p, mmu-miR-181b-5p
